Disease: multiple mitochondrial dysfunctions syndrome 5
Species: Xenopus tropicalis
Database: Alliance of Genome Resources disease annotations
Description: A multiple mitochondrial dysfunctions syndrome that is characterized by progressive neurologic deterioration beginning in early infancy, with affected individuals having no psychomotor development and early-onset seizures with neurologic decline and spasticity, and has material basis in autosomal recessive inheritance of homozygous mutation in the iron-sulfur cluster assembly 1 gene on chromosome 9q21.
Identifier: DOID:0080274
Synonyms: MMDS5
Parent terms: is a autosomal recessive disease; is a multiple mitochondrial dysfunctions syndrome
Evidence codes: IEA electronic annotation

Associated genes (1):
- isca1 (iron-sulfur cluster assembly 1): implicated via orthology, IEA based on ISCA1 (Hsa)
